Organism: Drosophila melanogaster
Source: FlyBase phenotype annotations (phenotypic class, or the anatomical structure affected)

Genes whose perturbation gives this phenotype (39):
- Map60 (Microtubule-associated protein 60): Map60<KG00506> (embryonic stage) PMID:22001900
- mars (mars): mars<91> PMID:23593258
- hpo (hippo): hpo<KC202> (somatic clone, third instar larval stage) PMID:26592338
- aurA (aurora A): aurA<14641> PMID:17182871; aurA<949> (third instar larval stage) PMID:30612150
- sav (salvador): sav<3> (embryonic stage, maternal effect) PMID:26592338
- msps (mini spindles): msps<P> (third instar larval stage) PMID:10477755
- Elys (elys): Elys<2> (embryonic cycle 1) PMID:29773558; Elys<5> (embryonic cycle 1) PMID:29773558
- Mms19 (Mms19): Mms19<EY00797> (embryonic stage, maternal effect) PMID:29361561
- hyx (hyrax): hyx<HT622> (somatic clone) PMID:36223339; hyx<w12-46> (somatic clone) PMID:36223339
- Mad1: Mad1<1> (larval stage) PMID:21511728
- Grip75 (Grip75): Grip75<175> (third instar larval stage) PMID:23213433
- PolH (DNA polymerase eta): PolH<Exc2.15> (maternal effect) PMID:24553286
- cnn (centrosomin): cnn<HK21> (third instar larval stage) PMID:19684111
- lin-52 (lin-52): lin-52<93> (germline clone, maternal effect) PMID:22688510
- tws (twins): tws<aar-1> (third instar larval stage) PMID:8382567
- Cen (Centrocortin): Cen<f04787> (embryonic stage) PMID:33196763
- Dhc64C (Dynein heavy chain 64C): Dhc64C<S3372C> (maternal effect) PMID:38949648
- ana2: ana2<719> (larval stage) PMID:21920316
- chb (chromosome bows): chb<S068607> PMID:10747094
- mst (misato): mst<3> PMID:21285248; mst<2> PMID:21285248
- mud (mushroom body defect): mud<4> (third instar larval stage) PMID:28712722; mud<2> (third instar larval stage) PMID:20696378
- Hsp83 (Heat shock protein 83): Hsp83<9J1> (larval stage) PMID:10716925; Hsp83<P582> (larval stage) PMID:10716925
- asp: asp<E3> (third instar larval stage) PMID:24142104
- orb2 (orb2): orb2<e01925> (embryonic stage) PMID:21900268
- Pfdn2 (Prefoldin 2): Pfdn2<Δ10> (third instar larval stage) PMID:27025979
- Poc1 (Proteome of centrioles 1): Poc1<W45R> (embryonic stage, paternal effect) PMID:28094036
- Ipo9 (Importin 9): Ipo9<KO> (embryonic stage, maternal effect) PMID:33632744
- aurB (aurora B): aurB<L27> (adult stage, somatic clone) PMID:30298781
- thr (three rows): thr<1> (embryonic stage) PMID:8305737; thr<2> (embryonic stage) PMID:8305737
- l(2)gl (lethal (2) giant larvae): l(2)gl<S656A.S660A.UAS.GFP> PMID:25484294
- nopo (no poles): nopo<Exc142> (maternal effect) PMID:24553286; nopo<5-SZ-3004> (maternal effect) PMID:24553286
- Ankle2 (Ankle2): Ankle2<A> (third instar larval stage) PMID:31735666
- Set2 (SET domain containing 2): Set2<E741Q-10> (embryonic stage, maternal effect) PMID:38290049; Set2<E741Q-4> (embryonic stage, maternal effect) PMID:38290049
- baf (barrier to autointegration factor): baf<gfpA13T> (oogenesis) PMID:36842139
- wts (warts): wts<x1> (embryonic stage, maternal effect) PMID:26592338; wts<x1> (somatic clone, third instar larval stage) PMID:26592338
- Gorab (Golgin, RAB6 interacting): Gorab<1> (larval stage) PMID:29892014
- Pp1-87B (Protein phosphatase 1 at 87B): Pp1-87B<87Bg-3> (third instar larval stage) PMID:2170019; Pp1-87B<87Bg-6> (third instar larval stage) PMID:2170019
- wake (wide awake): wake<Δ> PMID:25088559
- shi (shibire): shi<2> (heat sensitive) PMID:25661871

Phenotype: mitotic spindle
